# Endothelial cells, Lung

Organism: Rattus norvegicus
Source: singleCellBase
Tissue: Lung

Markers, PMID 31840053 (34):
Abi3bp, Acer2, Adgrl3, Apln, Aqp1, Bmpr2, Ca4, Ccl21, Cdh5, Cldn5, Clec14a, Ednrb, Eng, Epas1, Flt1, Gng11, Icam2, Kdr, Kif26b, Kitlg, Ldb2, Lrg1, Mmrn1, Plvap, Ppfibp1,
Prx, Reln, Slco2a1, Tc2n, Tcf4, Tm4sf1, Tmem100, Tmem47, Vwf

Papers: Single-cell connectomic analysis of adult mammalian lungs
